# negative regulation of cytoplasmic translational initiation

Organism: Candida dubliniensis CD36
Source: Gene Ontology annotations
Aspect: biological process
Evidence codes: IEA electronic annotation

Any process that stops, prevents or reduces the frequency, rate or extent of cytoplasmic translational initiation.

Genes annotated directly (2):
- GCN1 (Gcn1p): acts upstream of or within, IEA
- GCN2 (serine/threonine-protein kinase): acts upstream of or within, IEA

Further genes annotated to more specific terms (3):
- DED1 (DEAD-box ATP-dependent RNA helicase)
- HOG1 (mitogen-activated protein kinase)
- RMS1 (ribosomal lysine N-methyltransferase)

Identifier: GO:1904689
Synonyms: down regulation of cytoplasmic translational initiation; down-regulation of cytoplasmic translational initiation; downregulation of cytoplasmic translational initiation
Parent terms: is a negative regulation of translational initiation; is a regulation of cytoplasmic translational initiation
Regulates: negatively regulates cytoplasmic translational initiation
Child terms with annotated genes: negative regulation of cytoplasmic translational initiation in response to stress (4)
